# PMC2500163__F4

Organism: Homo sapiens
Source: Harmonizome dataset PFOCR Pathway Figure Associations 2023
Set type: pathway

HIV Replication Enhances Production of Free Fatty Acids, Low Density Lipoproteins and Many Key Proteins Involved in Lipid Metabolism: A Proteomics Study (Pathway Figure Optical Character Recognition, )

Genes (7):
- APOB (apolipoprotein B)
- FASN (fatty acid synthase)
- RPL7 (ribosomal protein L7)
- FAS (Fas cell surface death receptor)
- VLDLR (very low density lipoprotein receptor)
- LRP2 (LDL receptor related protein 2)
- RPS3A (ribosomal protein S3A)

Study: PMC2500163
Link: https://pfocr.wikipathways.org/figures/PMC2500163__F4.html
